SNU-5
Homo sapiens, Harmonizome dataset Sanger Dependency Map Cancer Cell Line Proteomics

cell line derived from Gastric Carcinoma Metastasis (Cell Model Passports, SIDM01144)

Link: https://cellmodelpassports.sanger.ac.uk/passports/SIDM01144
Set type: cell line
Association: gene-cell line associations by differential expression of genes across cell lines
Measurement: protein expression by mass spectrometry

Higher abundance (99):
CXCL5 EHD3 ANXA4 HYPK GLRX CASP8 CENPF TNFRSF6B VTN PPP1R1B SORL1 ADAP1 NAMPT TTC1 CLIP2 SMARCAL1 HTRA1 CDC42EP4 BET1 ANAPC10 CCDC6 ARHGAP18 CAVIN2 RAPH1 IL18
LGALS8 PCYT1A UFM1 INPP1 HSF1 EEF1B2 MVP ITGB5 PCBD1 ITPK1 NOL3 ARHGAP12 PNPO LGALS2 BLVRB ABCE1 CBL TES LPP RAD9A PUS7 SUGT1 CAPG SH3GLB1 ASL
LAP3 SERPINB1 OTUD4 LINC00428 EHD1 AIMP1 DPY19L1 FIS1 CYB5B SMC1B EZR POMP NDE1 EML4 HESX1 TRIM56 TPD52L1 LASP1 TRUB1 PDAP1 CYP51A1 YWHAG CMPK1 RALB STK24
DNAJC2 CORO2A CLCN3 SRI LMTK2 YES1 STMN3 PCM1 SLK MET CASP7 S100A4 SETD7 EEF1D NMT1 PON2 ZNF148 GMPR MTND2P3 PIP5K1C MARK2 MYCBP INPP4B VIP

Lower abundance (98):
UBTF, HNRNPUL1, TOP2B, RAD54L, SRSF1, SLC39A6, LOC646626, TP53, IFNGR1, IL27RA, CWC22, CAPZA1, GGH, GNB1, PHF5A, SMU1, CHTOP, TGM1, RNPS1, DAPK3, C9orf78, WDR5, NOP56, STRBP, CNOT7,
LDHB, ELAVL1, PPIL1, MTA1, HNRNPL, AKAP8L, SMARCA4, EPB41, LOC100421265, MRPS21, EXOC5, PHGDH, NCOA6, ERH, TTC19, ATAD1, LOC105373961, SPIN4, DHX9, SLC30A7, CTNNB1, IGF2BP1, FASTKD2, NOP58, TRIO,
RCC1, RAB7A, ACAD9, TMEM11, MTA3, ILF3, RNA5SP422, ANKRD13A, ESRP1, TRIM27, ALDH4A1, RCOR1, CENPC, HNRNPR, SRSF10, KIFC1, ADAM17, NR1I3, FBL, RRP7A, SMG9, FAM20B, SFPQ, ACOT8, SRSF3,
PAM, MRPS18C, SAP18, HNRNPH2, ECSIT, ABHD10, SRSF4, TMEM126B, SHMT2, CAMSAP1, DYNC2H1, THRAP3, HMGN5, LOC442389, STAG2, CSTF2, TIMMDC1, MARK3, TRA2B, ALDH6A1, NOL8, ILF2, TEX11
